SIRT1 negatively regulates rRNA expression
Homo sapiens, miEAA, miRPathDB Reactome mature

microRNAs (36):
hsa-miR-133b, hsa-miR-296-3p, hsa-miR-6822-3p, hsa-miR-98-5p, hsa-miR-138-5p, hsa-miR-6793-5p, hsa-miR-34a-5p, hsa-miR-6766-5p, hsa-miR-6748-5p, hsa-miR-4758-5p, hsa-miR-6839-3p, hsa-miR-6802-5p, hsa-miR-615-3p, hsa-miR-31-5p, hsa-miR-4507, hsa-miR-1238-5p, hsa-miR-8057, hsa-miR-363-5p, hsa-miR-5693, hsa-miR-100-5p, hsa-miR-92b-5p, hsa-miR-146a-3p, hsa-miR-652-3p, hsa-miR-3935, hsa-miR-5004-3p,
hsa-miR-1287-5p, hsa-miR-629-5p, hsa-miR-4766-5p, hsa-miR-760, hsa-miR-6759-5p, hsa-miR-6745, hsa-miR-1276, hsa-miR-4483, hsa-miR-3940-5p, hsa-miR-6756-5p, hsa-miR-1293
